Transcription factor: NR0B1 (nuclear receptor subfamily 0 group B member 1)
Species: Homo sapiens
Database: ChEA3 tissue library, colon
Content: genes co-expressed with the factor in samples of this tissue

Co-expressed genes (300):
CAPSL, CLDN6, GRP, SCGB1A1, ASCL1, DLK1, CER1, MAGEA4, MAGEA5P, HMX1, OR7E62P, RP5-860F19.8, KRTAP1-3, C1QTNF4, KCNF1, SRY, IGFN1, SQSTM1, GFPT2, OLIG3, RP13-16H11.9, SOX21, OR12D2, VENTXP5, RP11-793I11.1,
RP11-603B24.1, CFAP90, FBLN2, AKAIN1, OR7E10P, CIMIP1, IFNB1, ALX4, GDF5, AC004870.5, SLC35D3, SHH, MEIS3P2, SIM1, AKR1B1, COL2A1, AF013593.1, TUSC3, HORMAD1, IFNL2, EFNB3, OR7E108P, TLX3, PCOLCE, TAC1,
RP11-136B18.1, CEND1, VWA5B2, RP13-565O16.2, PCDHA7, STX1A, FOXJ1, PCDHB2, PCDHB5, OR7E122P, RSPH4A, L1CAM, PTPRN, PNMA6A, MAGEA10, SLC26A9, GPR37, BHMT2, COL4A6, KCNA1, CD276, RAX, IL1A, GDF1, IGFBP2,
IGFBP5, C6orf118, PLEKHG4B, KIF1A, DNALI1, TGIF2LX, CFC1B, AKIRIN1, RARRES2P2, DNER, SOX2, CDK5R2, GPAA1, ST8SIA3, CFC1, OR10H5, P3H3, EVA1A, C20orf141, CFAP126, ATP6AP2, TP53BP2, CCDC8, NR0B2, CALCA,
BX842568.2, MAGEL2, RPL8, TDRP, SNRPN, SYDE1, CRY1, TMEM200C, ARSI, RP11-536C10.17, TM4SF19, AMIGO2, ESPNL, INHA, CFAP95, RP11-359E7.3, CT83, AFAP1, EPS15L1, MT1P3, IFNL3, TTYH3, TAC3, MAPK8IP1, CIMAP3,
PHGDH, GRINA, VGLL4, INSM1, YWHAQ, RPL23AP14, PCDHA12, IRX3, DPYSL3, SEC13, TTC9, CLDN9, SEZ6L2, TIGD5, CHST3, IRX5, FKBP10, CHST10, CTD-2027G2.1, RTF1, TRIML1, FBLL1, VKORC1, FSCN1, CKS2,
GLIS2, AC108938.3, SLC39A1, VEGFB, ARNT2, CERS2, MAGED2, TMSB4XP8, NR2E1, MLF2, LDOC1, RP1-52J10.9, TEKT2, PRAME, UCHL1, CELSR1, FZD10, BCL9, FTH1, KCNK16, RTL5, FOXM1, KRABD3, ARL8B, TMEM9,
KIF3C, ATP2B3, LHX9, HSF1, DCAF12L1, ADD2, TNPO2, HPCAL1, FNDC4, KIFC3, PIP5K1A, SALL2, EMD, SIX2, ADGRB2, SALL4, SSC4D, GAS2L1, MEX3A, PLAGL2, DVL2, TPBG, GGT8P, SALL3, NKX2-5,
PHC1, GRIK3, MAGED1, LRRN1, SLC4A2, HK1, WBP11, ANXA8, PHLDA1, FAM50A, AHDC1, ASPNAT, ATXN2L, PGBD5, GDI1, ABTB2, BEX1, BCAM, RP1-52D1.1, TTR, PLD3, LYPD1, SST, TPPP3, SORCS2,
DCLK2, IRAK1, DDX39BP2, CLSTN3, TEX30, NAP1L3, PSAP, C1QL2, FTL, RP11-671M22.4, UBD, CTB-31N19.2, FLRT3, PCDHA11, M6PR, FAM167A, IRAK2, COL4A5, CYB5R1, NCOR2, BMS1P10, CDK20, SIX1, RP11-370I10.4, NKAIN1P1,
NMRK2, FLNA, WLS, CFAP46, BMS1P13, GALNT2, TULP3, RP11-546B8.6, RNF187, RP6-24A23.6, AC079354.6, MAGED4B, BEGAIN, MKRN2, TMCC2, ZNF384, LRRC4, PEDS1-UBE2V1, TNFRSF12A, FAM133A, ADPRS, PATZ1, C8orf48, OBSL1, ZNF853,
RAB34, DLGAP4, ZC3H3, AC104131.1, GNA12, FOXP4, PTMS, OR7E100P, CERS1, RP11-350J20.9, SPRR2F, XXBAC-B444P24.10, SEZ6L, NDN, SUSD4, RP11-1134I14.4, ENO2, GDF15, C1R, TBX22, ALDH1A3, DUSP15, KLHL41, CDK16, FAM219A
